Ovarian dysfunction
Homo sapiens, Enrichr library Jensen DISEASES

Set type: genes associated with a disease
Resource: http://diseases.jensenlab.org/

Genes (16):
BMP15, CYP11A1, CYP19A1, FMR1, FOXL2, FSHR, GALT, GDF9, POF1B, PRL, SHBG, SPIDR, ZP1, ZP2, ZP3, ZP4
